# smoothened signaling pathway

Organism: Drosophila melanogaster
Source: Gene Ontology annotations
Aspect: biological process
Evidence codes: IBA biological aspect of ancestor; IDA direct assay; IEP expression pattern; IGI genetic interaction; IMP mutant phenotype; IPI physical interaction; NAS non-traceable author statement; TAS traceable author statement

The series of molecular signals generated as a consequence of activation of the transmembrane protein Smoothened.

Genes annotated directly (9):
- boi (brother of ihog): involved in, IGI with ptc PMID:16630821; IGI with dlp PMID:16630821; IMP PMID:16630821; IGI with ihog PMID:20048000; 3 more
- ci (cubitus interruptus): involved in, IDA PMID:10102270; IDA PMID:10409506; IMP PMID:10529426; IMP PMID:10669739; 24 more
- cos (costa): involved in, IMP PMID:10529426; IGI with Su(fu) PMID:11090136; IDA PMID:11934882; IPI with smo PMID:14597665; 14 more
- disp (dispatched): involved in, IBA
- fu (fused): involved in, IMP PMID:10862750; IMP PMID:10952898; IMP PMID:11090136; IDA PMID:11495917; 28 more
- hh (hedgehog): involved in, IDA PMID:10409506; IGI with cos PMID:11090136; IDA PMID:11486055; IDA PMID:11495917; 41 more
- ihog (interference hedgehog): involved in, IGI with ptc PMID:16630821; IGI with dlp PMID:16630821; IMP PMID:16630821; IDA PMID:17077139; 4 more
- rasp (rasp): involved in, TAS
- smo (smoothened): involved in, IDA PMID:10966113; IMP PMID:14523402; IMP PMID:14597665; IMP PMID:14614827; 34 more

Shown not to apply (2):
- Rab23 (Rab23): involved in, IMP PMID:20124028
- Vps26 (Vacuolar protein sorting 26): involved in, IMP PMID:18193032

Complexes and other annotated entities (1):
- Hedgehog signalling complex: involved in, NAS PMID:9244297

Identifier: GO:0007224
Synonyms: hedgehog signaling pathway; smoothened signalling pathway
Parent terms: is a cell surface receptor signaling pathway
